Organism: Mus musculus
Source: Gene Ontology annotations
Aspect: molecular function
Evidence codes: IBA biological aspect of ancestor; IEA electronic annotation; ISO sequence orthology

Genes annotated directly (1):
- Fads1 (fatty acid desaturase 1): enables, IBA; ISO

Genes annotated directly: enables, IEA (4):
- Scd1 (stearoyl-Coenzyme A desaturase 1)
- Scd4 (stearoyl-coenzyme A desaturase 4)
- Scd3 (stearoyl-coenzyme A desaturase 3)
- Scd2 (stearoyl-Coenzyme A desaturase 2)

Genes annotated directly: enables, IBA (4):
- Fads2b (fatty acid desaturase 2B)
- Fads6 (fatty acid desaturase domain family, member 6)
- Fads2 (fatty acid desaturase 2)
- Fads3 (fatty acid desaturase 3)

Further genes annotated to more specific terms (6):
- Cyb5a (cytochrome b5 type A (microsomal))
- Degs1 (delta 4-desaturase, sphingolipid 1)
- Degs1l (delta 4-desaturase, sphingolipid 1 like)
- Degs2 (delta 4-desaturase, sphingolipid 2)
- Peds1 (plasmanylethanolamine desaturase 1)
- Sc5d (sterol-C5-desaturase)

GO term: oxidoreductase activity, acting on paired donors, with oxidation of a pair of donors resulting in the reduction of molecular oxygen to two molecules of water
Catalysis of an oxidation-reduction (redox) reaction in which hydrogen or electrons are transferred from each of two donors, and molecular oxygen is reduced to two molecules of water.
Identifier: GO:0016717
Parent terms: is a oxidoreductase activity, acting on paired donors, with incorporation or reduction of molecular oxygen
Child terms with annotated genes: acyl-CoA desaturase activity (7); sphingolipid delta-4 desaturase activity (3); plasmanylethanolamine desaturase activity (1); sterol desaturase activity (1)
